ZNF628 (zinc finger protein 628)
Homo sapiens, DoRothEA, low-confidence levels D and E

Confidence scale: A (highest, curated) to E (lowest, predicted from motifs or co-expression)

Confidence E, positive mode of regulation (284):
AAMP, ABHD12, ABHD17A, ABHD8, ABT1, ACTL10, ADAT3, ADRM1, AKT1S1, ANTKMT, AP2A1, AP5B1, ARAF, ARL8A, ATG4D, ATP5F1D, AURKAIP1, AXIN1, B3GALT6, B9D1, B9D2, BAG6, BAHD1, BAP1, BBLN,
BCL2L12, BCL7B, BLOC1S4, BRPF1, C19orf47, C1orf122, CAPN1, CAPN15, CBX4, CCAR2, CCDC106, CCDC157, CCDC188, CCDC9, CENPB, CEP170B, CHMP6, CIC, CPTP, CSNK1G2, CTDNEP1, CTDP1, CTDSP1, CUEDC1, DCAF15,
DDA1, DDX54, DEAF1, DGCR2, DMWD, DNAJB12, DNTTIP1, DOT1L, DUS3L, E2F4, ECSIT, EDEM3, EEFSEC, EHMT1, ELAC2, ELOB, ENDOG, EPN1, ERI3, ESS2, EVI5L, EXOSC4, FAAP20, FBRS, FBRSL1,
FBXL15, FBXW5, FGFR1OP2, FIZ1, FPGS, FURIN, FZD9, GGN, GIPC1, GIT1, GMEB2, GNA11, GPAA1, GPATCH3, GRINA, HCFC1, HES6, HK1, HMG20B, HSPBP1, IDH3G, IKBKG, IL17RC, ILF3, INTS15,
INTS5, IRF2BP1, ISOC2, JMJD8, JUND, KEAP1, KMT2B, LRFN3, LRRC41, LRRC47, MAD1L1, MAF1, MAP1S, MAP2K2, MAP2K7, MAPK7, MBLAC1, MED16, MED26, MGRN1, MIF4GD, MLF2, MLLT1, MLST8, MOSPD3,
MPG, MRPL4, MRPS34, MTX1, MUL1, NAA38, NACC1, NAGLU, NAPA, NAT14, NCAPH2, NCBP2AS2, NCOR2, NDUFAF3, NDUFS8, NFKBIB, NOC4L, NOSIP, NR1H2, NUBP1, OSGIN1, OTUB1, PAF1, PAK4, PAOX,
PCIF1, PCNX3, PEF1, PEX14, PEX16, PEX39, PFN1, PIGQ, PLEC, POLR2E, POLR3H, POP7, PPP2R1A, PPP4C, PPP6R1, PPP6R2, PRCC, PTBP1, PTGES2, PUF60, PUSL1, RAB1B, RANBP3, RBM15B, RBM42,
REXO1, RHBDD2, RHOF, RILP, RNF123, RNF126, RNF187, RNF26, RNF40, RNH1, RPE, RPTOR, RPUSD1, SCAF1, SCAND1, SCYL1, SETD1A, SF3A2, SF3B4, SH3GL1, SHKBP1, SIVA1, SKOR1, SLC10A3, SLC2A8,
SLC33A2, SLC35E4, SLC39A3, SLC61A1, SLC66A1, SMARCB1, SNAPC2, SNRNP48, SNRPB, SPAG7, SPATA2L, SPSB2, SREBF1, SSNA1, STK11, STUB1, SURF2, SZRD1, TAF6L, TBC1D10B, TBC1D25, TBL3, TCF25, TESK1, THAP4,
THAP7, THOC6, TIGD5, TIMM50, TMEM102, TMEM115, TMEM198, TMUB1, TNRC18, TOE1, TPGS1, TRIM28, TRIP6, TRIR, TSR3, TSSC4, TUSC1, UBAC1, UBE2J2, UBE2M, UBOX5, UBTD1, UBXN6, UQCRC1, USP5,
VAC14, VARS1, VPS18, VPS51, WDR53, WIZ, YIF1A, YJU2, ZBTB22, ZBTB45, ZBTB7B, ZDHHC24, ZFPL1, ZFPM1, ZNF219, ZNF296, ZNF335, ZNF408, ZNF414, ZNF48, ZNF512B, ZNF513, ZNF579, ZNF598, ZNF653,
ZNF668, ZNF687, ZNF703, ZNF777, ZNF787, ZNF837, ZNF865, ZNHIT2, ZNRD2
